Syt2
Mus musculus, miEAA, miRTarBase mature

microRNAs (12):
mmu-miR-149-5p, mmu-miR-181a-5p, mmu-miR-24-3p, mmu-miR-26a-5p, mmu-miR-3097-5p, mmu-miR-329-3p, mmu-miR-340-5p, mmu-miR-34b-5p, mmu-miR-362-3p, mmu-miR-466i-3p, mmu-miR-466m-3p, mmu-miR-466o-3p
